Gene list: Positive Regulation of Ferroptosis (GO:0160020)
Species: Homo sapiens
Database: Enrichr library GO Biological Process 2026
Set type: genes annotated to a Gene Ontology biological process
Resource: http://www.geneontology.org/

Genes (10):
ACSL4, DHCR7, HDAC3, HSPA8, LAMP2, LGALS13, PCK2, PRKCB, SMURF2, TMEM164
